Organism: Homo sapiens
Source: Harmonizome dataset GeneSigDB Published Gene Signatures
Set type: PubMedID
Association: gene-PubMedID associations by PubMedID of publication reporting gene signature
Measurement: association by data aggregation

Genes (59):
ACTC1 ANO6 ANXA2 ARHGDIB ASS1 BHLHE40 C1R C3 CACNG3 CD74 CDH3 CFB CFH CFI COL7A1 CUX1 CX3CL1 FCGR3B FGFR2 FHL2 FLNA GATA3 GBP2 GPC1 GPRC5A
GPX2 GPX3 HLA-DRB4 HOXD11 IER3 IGFBP3 IRF1 ITGB4 KRT7 LTF LY6E MFGE8 MMP7 MUC1 MXRA5 MXRA8 MYL9 NCOA7 ORM1 PDLIM1 PROM1 PTGDS RCAN2 SERPINB1 SERPING1
SLC16A5 SMARCD3 SOCS3 TOP2B VCAN WFDC2 WIF1 ZFYVE26 ZNF827

Gene set: 15342375-Table2
Study: PMID:15342375
Link: http://genesigdb.org/genesigdb/signaturedetail.jsp?signatureId=15342375-Table2
